Organism: Drosophila melanogaster
Source: FlyEnrichr library GO Biological Process 2018
Set type: genes annotated to a Gene Ontology biological process

Genes (49):
- abd-A (abdominal A)
- Abd-B (Abdominal B)
- aop (anterior open)
- Brca2 (BRCA2, DNA repair associated)
- ct (cut)
- dsh (dishevelled)
- Egfr (Epidermal growth factor receptor)
- en (engrailed)
- eya (eyes absent)
- foi (fear-of-intimacy)
- ftz (fushi tarazu)
- fz2 (frizzled 2)
- hh (hedgehog)
- Hmgcr (HMG Coenzyme A reductase)
- Hrb87F (Heterogeneous nuclear ribonucleoprotein at 87F)
- htl (heartless)
- hyd (hyperplastic discs)
- inaC (inactivation no afterpotential C)
- InR (Insulin-like receptor)
- Invadolysin (invadolysin)
- LanB1 (LanB1)
- lola (longitudinals lacking)
- mid (midline)
- nclb (no child left behind)
- Nup107 (Nucleoporin 107kD)
- PI31 (Proteasome inhibitor 31 kDa)
- pim (pimples)
- ptc (patched)
- raw (raw)
- rib (ribbon)
- robo1 (roundabout 1)
- robo2 (roundabout 2)
- robo3 (roundabout 3)
- salm (spalt major)
- salr (spalt-related)
- scw (screw)
- shg (shotgun)
- Six4 (Six4)
- sli (slit)
- SmB (Small ribonucleoprotein particle protein SmB)
- Sox100B (Sox100B)
- thr (three rows)
- tin (tinman)
- tj (traffic jam)
- mTor (mechanistic Target of rapamycin)
- tsr (twinstar)
- wb (wing blister)
- Wnt4 (Wnt oncogene analog 4)
- zfh1 (Zn finger homeodomain 1)

Gene list: gonad development (GO:0008406)
